Set: BL1944 (SMG7)
Species: Homo sapiens
Database: Harmonizome dataset NURSA Protein Complexes
Set type: protein complex
Association: protein-protein complex associations by identification of protein in complex recovered using IP-MS
Measurement: protein complex by immuno-precipitation followed by mass spectrometry

Genes (69):
QARS, HSPA8, HSPA6, HDAC1, EXOSC10, FLNA, EEF1G, PPP1R16B, HSPA2, DSG1, SMG7, EEF1A1, VIM, MAP4, SMG5, AKIRIN2, GOLGA3, TOP2A, TUBB6, SNX8, RPL14, TPR, MTA2, TUBB4B, ACTG1,
WRNIP1, LARS1, CCDC154, PDE7A, DLAT, C4B, HSP90AA1, H2AC7, MARS1, MED4, HSD17B4, NUMA1, RUFY3, KDM1A, RARS1, UBQLN4, XRCC6, NAA15, RIF1, HSPA1B, EPRS1, HNRNPU, HSP90AB1, NSUN5P2, TUBB,
CEP290, IARS1, EXOSC4, LMNA, RAB33B, TUBB2A, HSPA5, FLNB, DSP, HSPB1, RPL8, SF3A1, AP3B1, KIF2C, TUBA3E, ACTG2, GCN1, MAD1L1, HCFC1
